Organism: Mus musculus
Source: miEAA, miRTarBase mature

microRNAs (12):
mmu-miR-342-3p, mmu-miR-329-3p, mmu-miR-362-3p, mmu-miR-466f-3p, mmu-miR-5108, mmu-miR-466i-3p, mmu-miR-425-5p, mmu-miR-466m-3p, mmu-miR-377-3p, mmu-miR-5135, mmu-miR-19b-3p, mmu-miR-466o-3p

microRNA set: Arf3
